Aggresome
Homo sapiens, Harmonizome dataset COMPARTMENTS Text-mining Protein Localization Evidence Scores 2025

An inclusion body formed by dynein-dependent retrograde transport of an aggregated protein on microtubules. (Gene Ontology, GO_0016235)

Link: http://amigo.geneontology.org/amigo/term/GO:0016235
Set type: cellular component
Association: protein-cellular component associations from automated text-mining of biomedical literature
Measurement: association by text-mining

Genes (1000):
HDAC6, SQSTM1, SLC6A4, BAG3, HSPA4, ATXN3, HSP90AB1, HSP90AA1, ATXN3L, SNCAIP, SNCA, HDAC9, CFTR, VCP, HSPB8, DNAJB1, PRKN, BECN1, NBR1, STUB1, UBQLN1, HSPA8, TARDBP, ATG5, HCLS1,
ATG7, CTTN, ZUP1, SOD1, UBD, WDFY3, TRIM50, MAP1LC3B, PSMD14, BAG1, TP53, UBQLN2, CD300C, MTOR, HDAC10, CTRL, HSPA5, GABARAPL1, PINK1, USP14, HSPB1, HDAC11, GABARAPL2, HDAC1, UCHL5,
ULK1, OPTN, PRNP, ATG12, ST13, ZNF629, HSPB2, ZNF763, ZNF44, ZNF501, ZNF436, BCL2, ZNF569, CALCOCO2, AKT1, XBP1, UBQLN4, HSPB3, FUS, PARK7, PSMD4, METAP1, CTIF, PSMB5, CASP3,
G3BP1, USP9X, CANX, HDAC3, DES, DNAH8, MAP1S, SIRT2, LAMP1, PSMB8, MAPT, MYC, TFEB, APP, AMBRA1, GABARAP, ATXN1, ADRM1, HDAC4, ATG14, HDAC2, HDAC8, GAPDH, USP5, DCTN2,
PSMB9, ERN1, MAP1B, PXMP2, UBE3A, RNF19A, PIK3C3, ATF6, NEDD8, UBQLN3, LAMP2, SIRT1, ATG16L1, STIP1, DCTN1, CRBN, RB1CC1, EIF2AK3, ATG3, NEDD4, UBA1, PSMB10, PIK3CA, ATG13, PIK3CB,
UCHL1, TPPP, PIK3CG, CLSTN1, MAP1LC3A, MCL1, GFAP, TRAF6, BCL2L1, TP53INP1, PSMC4, EIF2S1, KEAP1, UBE2N, PMAIP1, LRRK2, TRAT1, PARP1, NHLRC1, SUMO1, HSPA1B, TNF, BCL2L11, UFD1, DCP1A,
AMFR, UBE2S, MDM2, NFKB1, USP7, TAX1BP1, UBA6, DISC1, DDIT3, CASP8, NFE2L2, CYCS, PIK3R4, PXDNL, PXDN, TIA1, FBF1, NUB1, CTNNB1, ANXA5, UBB, TBK1, ABL1, NFKBIA, FAM120B,
UVRAG, ATM, ATG10, CALR, HIF1A, BAX, ATG101, IFNG, DNAJA1, NPLOC4, JUN, XPO1, AREG, CTSD, HSPB6, PSMD11, IL6, ATXN2, CUL5, SP100, STAT3, DNAJB6, PSEN1, EIF2AK2, BNIP3,
HSP90B1, PTEN, XIAP, UBE2V1, IL1B, IKZF3, PCNT, UBE2K, ATP13A2, HOOK1, TRIM5, CLPB, XRCC6, YWHAQ, UBR1, EGFR, ISG15, NFE2L1, RAD23B, H3C7, LTN1, STX17, EEA1, TOMM20, CUL3,
H3-7, H3-5, H3-3B, H3C13, RAB5A, H3-4, CDPF1, CTRB2, HSF1, BAG5, UBE2L3, CTRB1, HSPBP1, HOOK3, GSK3B, UBC, DNAJB2, CASP9, RHOD, UBE4B, PML, ATG4B, TRIM21, ZFYVE1, EP300,
KAT2B, SSBP2, EPS15, USP13, SLCO6A1, SLAMF7, CCND1, DDX6, FOXO3, BRCA1, SYNPO2, CRYAB, UBE2D2, RELA, PSMD2, USP8, UBE2L6, PSME4, ELOVL4, BNIP3L, INS, HSPA1A, SIRT6, WIPI2, EDC4,
BIRC5, CUL1, SDC1, SEL1L, UBXN6, CYLD, IGF1, CDK5, PEPD, TRIM25, RBX1, WIPI1, CCNL2, TCHP, CDKN2A, VDAC1, CD38, UBE2D1, RAD50, RPS6KB1, NCOR1, CFLAR, TGFB1, RHEB, SEPTIN5,
UFM1, TLR4, MYOT, UBE4A, SRC, HSPA9, IKZF1, CD8A, RAB11A, MFN2, USP32, SKP1, MAP1LC3C, USP3, AIMP2, TNPO1, YWHAG, PSMD9, EIF4E, NSD2, DAPK1, EGF, TH, KRT8, PSME1,
GPR37, HMOX1, TSC2, BRCC3, TRIM41, MAPK3, MARCHF6, PSMB2, RNF5, FHIP1B, TOLLIP, ATF4, IRF4, IKBKG, SMG5, PSMB6, TIAL1, ERBB2, PDIA3, FUNDC1, BAG2, ATN1, NIN, ARIH1, AHSA1,
GOLGA2, PSME3, DNMT1, IKBKB, MUL1, ATG9A, E2F1, ATAT1, TNFRSF10B, BDNF, COPS5, TRIM32, IAPP, STAMBP, DNAJA2, PSMC2, PABPC1, HUWE1, KAT5, CD4, UBE2I, IFNB1, LMNA, TRIM16, UBE2E2,
HSPA6, PLAA, XRN1, RIGI, ULK2, POMP, USP30, UGGT1, SRRD, NLRP3, MYOM2, TRIM11, CTSS, MFN1, USP15, UBR4, RAB1A, PSMD3, ATXN7, SGTA, ZC3H14, ESR1, USP1, PSMD12, CHUK,
HSPB7, BTRC, JAK2, BACE1, IRF3, PSMB7, CDK1, MAP3K5, RNASE3, USP19, CREBBP, UBE2W, UBXN4, FOXO1, ITCH, RAB8A, MAVS, NEDD4L, DNAJB8, UXT, SVIP, RNF181, TRIM23, SIRT3, EDEM1,
APAF1, H2BC21, NPM1, UBXN1, EEF1A1, FAF2, TGM2, TRIM17, CASP1, DNM1L, DDI1, MGRN1, KAT2A, SYVN1, CBL, DNAJC7, MYH14, HTRA2, FKBP8, UBE3C, PATL1, TRIM28, PPP1R15A, RING1, H4C7,
DAXX, SIAH1, UPF1, EIF4G1, RNF4, RIPK1, UBE2G2, GOLPH3, GBA1, SIAH2, RAD23A, EIF2AK4, CTSB, PNRC2, CHEK1, TUBA4A, LSM14A, RPTOR, PHGDH, USP2, MAPK8, OTUB1, NDEL1, UBR5, CLU,
RUBCN, ECPAS, TCP1, PSMD1, LRSAM1, CDC37, CDK4, SEC61A1, NGLY1, CREB1, MYD88, HNRNPA1, IGF1R, UBE2E3, GOLGB1, BICD1, KDM1A, USP11, USP36, TXNDC8, SOD2, FLNC, CUL4B, RTL10, BBOX1,
UBA5, CSTB, DDX3X, AIPL1, SNAP29, YOD1, FBL, PRKDC, LMNB1, SIRT7, HSPB9, STAT1, SMURF1, MYOC, RPL11, PSEN2, RUVBL1, UBR2, UBQLNL, CDKN1B, CXCL8, PHF1, ATG4D, TRIM37, SLC6A3,
APOBEC3G, HSPH1, FBXO7, PSMC1, CD2, MAF, ITPR1, RUVBL2, DDB1, CCNA2, CASP4, HNRNPUL1, RCOR1, UCHL3, SNAPIN, TDRD6, FYCO1, TSG101, BRAF, DYNC1H1, FLT3, SMG7, GDNF, H2AC20, CALML5,
H2AC19, USP35, IL10, APOE, CDK2, RETREG1, PFAS, GET4, TP53BP1, ELAVL1, USP20, CALM3, TRIM6-TRIM34, PSME2, BCL6, CCNA1, ATG4C, ATG2B, CALML6, CALML4, CCPG1, CDC34, TRIM22, CALML3, PSMA5,
PFN1, FN1, CHMP2B, ATF5, SIRT5, CD274, CFH, IL1A, PPARGC1A, NGF, USP33, LGALS8, TGOLN2, CCL2, PRKACB, TLR3, NEFL, RNMT, SMG6, ALS2, NCBP1, RHOT1, TDP2, STAT5A, LOC102724652,
TRIM63, VPS35, ASB10, CAV1, IFNA1, OS9, SERPINA1, GPX3, GPX7, TNFRSF10A, ABCG2, TNFSF10, LSM1, TENT5C, RABIF, PRND, CUL4A, P4HB, MED12, PRKACG, HDAC7, PAICS, RPS6, NQO1, TNFRSF1A,
TLR2, PSMB3, IL18, PIAS1, ATF3, CGAS, TRAF3, TUB, LITAF, PRDX2, CHEK2, G3BP2, MARCHF7, PDIA4, PLEK2, DDI2, SMG1, FIS1, NES, VAMP8, GPX2, PACRG, WWP1, DCP2, GLB1,
BCL2L13, MORC4, EZH2, SH2D3C, MID2, SIRT4, PHB2, PLEK, CPEB1, HSPE1, DIABLO, ATG4A, DTNBP1, DCTN4, FLNA, LGALS4, YWHAZ, COPB1, PSMB1, PSMA4, ZNF746, WDR37, VIM, MPG, CXCR4,
SMCR8, AUP1, EIF3B, CDKN3, MARCHF5, TM9SF4, SENP1, ELOB, BIRC2, ATG9B, GPX5, GPX8, DNAJB4, CAPN1, LOC102723407, EIF4EBP1, CNOT4, CEP131, LLGL1, RPS27A, FBXO2, PIAS4, HGS, APEH, PSMA3,
DNAJB9, RFFL, RBM8A, GPX6, CNTLN, RNF126, TWSG1, PTGES3, SLAMF1, TXNDC9, TEX264, GRPEL1, CFL2, CSNK1A1, CHTF18, COX4I1, DNAJC10, RHOA, SMPD1, H2AX, IKBKE, TPP2, TUBA1A, PPARG, FASLG,
MARCKS, PSMA8, DNMT3A, NDE1, SH3GL3, SYNGAP1, NAE1, RANBP9, ATXN10, RTN3, RAB10, GOLGA3, RAD51, LATS1, CASP6, SYN1, UBE2J1, TRIM9, MRPS33, PSMD7, RELB, ERVW-1, SPART, GOPC, PSMC3,
USP26, UNC45B, ACTA1, TMLHE, MAP1LC3B2, TUBA1C, EIF2AK1, EGLN3, ITPR3, CRYGS, YWHAE, EGR1, PARL, MATR3, CCND2, ABCB1, RICTOR, ATIC, UBE2M, HNRNPA2B1, DYNC1I2, TFRC, DRAM1, ZRANB1, AGO2,
SOX2, CDK6, CNTRL, MAP2K1, BSCL2, POLI, STK11, PSMB11, SLC13A4, CCDC82, NFKB2, ZBED5, SH3PXD2B, VHL, GART, SACS, BECN2, KLHL20, CYP2E1, RNF135, ERP44, GPSM1, DNAJB11, PCNA, CD44,
PPP3CA, PCM1, AURKB, NPC1, DNAJC3, CTSL, PLK1, HLA-F, UBE2E1, DCTN3, PSMC6, CUL2, DNMT3B, XRCC5, TMC6, UBA7, BIRC3, PSMA6, SESN2, EPN1, TNFSF13B, SYT12, HSPD1, FGF13, LGALS3,
CCT2, MARCHF2, PSMA7, TPMT, CHAC1, KRT18, VPS72, SFTPC, TLR7, PSMB4, GOLGA1, FADD, HDAC5, TXNRD1, SLC30A2, NTRK1, AGFG1, B2M, CD63, OTUD1, BCL2L2, IL2, PFDN5, NRAS, NAT8,
CTNNA3, DNAJC2, PSMC5, SOCS1, TRAP1, YIF1A, PSMA2, LRPPRC, CDK9, ATXN7L2, TBP, LAP3, DDIT4, USP18, RARA, IFIH1, PGK1, GRK1, PKM, ATXN7L1, RBM12, CD40, FZR1, BRD4, RNF8,
EIF4A1, ATP12A, ATP4A, AGXT, WDR48, USP24, PRKD1, BIRC6, RASD1, TTR, MAPK13, FAF1, CDC42, TUBA3E, DEPTOR, ATP7B, RAB29, RUSC1, LMAN1, TUBAL3, ODF1, PSAT1, NUP214, MARK4, BCL2L10,
HMGB1, GLYATL1, MAPK14, TFAM, NEFH, USP28, NOD2, PEX5, MAPK1, DAPK3, NEXN, HIPK2, DAPK2, PSMD8, DYNC1LI1, BAG6, ATL3, VPS4A, GET3, FMR1, AURKA, SUMO4, RNF31, FOXO4, GIGYF2,
MAP2K7, GSR, SENP8, IRGM, PRG2, BIK, METAP2, NFE2, DHX58, STAMBPL1, STAT5B, MAPK11, PRKD3, LMBR1, PEX2, NANOG, TRIM27, CCNF, CASP7, WWP2, ANK2, LSMEM2, GZMM, DEPP1, ICAM1,
SNAI1, SLC4A11, RUNX2, RNF168, UBXN2A, CLCN7, TNKS, PPIA, ELP3, EEF2, CD47, GADD45A, BANF1, RASSF1, UBE2H, UBA52, JAK1, ERC2, RBFOX3, FYN, RO60, TUBA3D, TOPBP1, ELANE, DNAJB5,
TUBA8, PSMA1, IDE, SCNN1B, AXIN1, UBE2O, FBXW7, RASD2, CHCHD10, CD34, CASP10, ATF7IP, RPS6KB2, NUFIP1, FLNB, GGH, PRDX1, YWHAH, POU5F1, REL, CCNB1, SYP, MEFV, TRIM14, GCG
